# ZFP4 (AT1G66140)

Organism: Arabidopsis thaliana
Source: AGRIS AtRegNet

Unconfirmed direct targets, activated, PMID 25265867 (1):
- VND7 (vascular related NAC-domain protein 7)
